Organism: Homo sapiens
Source: miEAA, GO Annotations indirect mature

microRNAs (23):
hsa-miR-6736-3p, hsa-miR-1304-3p, hsa-miR-216a-5p, hsa-miR-6787-3p, hsa-miR-92a-3p, hsa-miR-6774-3p, hsa-miR-1-3p, hsa-miR-146a-5p, hsa-miR-324-3p, hsa-miR-6890-3p, hsa-miR-939-3p, hsa-miR-6783-3p, hsa-miR-1343-3p, hsa-miR-5197-5p, hsa-miR-6742-3p, hsa-miR-448, hsa-miR-615-3p, hsa-miR-4772-3p, hsa-miR-652-3p, hsa-miR-335-5p, hsa-miR-3605-3p, hsa-miR-6852-5p, hsa-miR-6722-5p

microRNA set: third ventricle development (GO:0021678)
